increased adrenaline level
Mus musculus, Mouse Genome Informatics, Mammalian Phenotype annotations of single-gene genotypes

greater than the normal amount of adrenaline, a catecholamine hormone that stimulates the adrenergic receptors and that causes systemic vasoconstriction and gastrointestinal relaxation, stimulates the heart, and dilates bronchi and cerebral vessels

Identifier: MP:0030761
Synonyms: increased epinephrine level
Parent terms: is a abnormal adrenaline level; is a increased hormone level
Child terms with annotated genes: increased circulating adrenaline level (8); increased urine adrenaline level (2)

Genes whose perturbation gives this phenotype (2):
- Agtr2 (angiotensin II receptor, type 2): Agtr2<tm1Tin>/Y PMID:12218346; Agtr2<tm1Tin>/Agtr2<tm1Tin> PMID:12218346
- C2cd5 (C2 calcium-dependent domain containing 5): C2cd5<Gt(IST12020E4)Tigm>/C2cd5<Gt(IST12020E4)Tigm> PMID:29378832

Further genes annotated to more specific terms (10):
- Vav2 (vav guanine nucleotide exchange factor 2)
- Vgf (VGF nerve growth factor inducible)
- Acvrl1 (activin A receptor, type II-like 1)
- Pomc (pro-opiomelanocortin-alpha)
- Adipoq (adiponectin, C1Q and collagen domain containing)
- Nppa (natriuretic peptide type A)
- Chga (chromogranin A)
- Vav3 (vav guanine nucleotide exchange factor 3)
- Slc6a2 (solute carrier family 6 (neurotransmitter transporter, noradrenalin), member 2)
- Fto (FTO alpha-ketoglutarate dependent dioxygenase)
